# Scg2

Organism: Mus musculus
Source: miEAA, miRTarBase mature

microRNAs (5):
mmu-miR-466i-3p mmu-miR-329-3p mmu-miR-362-3p mmu-miR-543-3p mmu-miR-194-5p
